IDD5 binding targets
Arabidopsis thaliana, Plant Cistrome DAP-seq (O'Malley et al. 2016)

Family: C2H2
Product: indeterminate(ID)-domain 5
GEO sample: GSM1925242
Assay: DAP-seq on PCR-amplified, unmethylated leaf genomic DNA
Peaks: 9121
Target rule: peak summit from 1,000 bp upstream to 200 bp downstream of the gene start

Genes with a peak near their start (3262):
4CL8, 5-FCL, AAE12, AAE15, AAS, AATP1, ABA4, ABCA6, ABCB11, ABCB14, ABCB15, ABCB17, ABCB22, ABCC12, ABCC4, ABCC5, ABCC8, ABCF5, ABCG1, ABCG31, ABI3, ABO3, ACA3, ACA4, ACA8,
ACD1-LIKE, ACD6, ACHT3, ACR12, ACR3, ACS2, ACS5, ACS7, ACT3, ACYB-2, ADC2, ADCL, ADF10, ADF5, ADF7, ADR1, AGD2, AGF1, AGL104, AGL31, AGL59, AGL71, AGL83, AGL91, AGO1,
AGP10, AGP26, AGP7, AGP9, AGT2, AHA10, AHL19, AIF1, AIL5, AIL7, AK-HSDH II, ALB4, ALDH2B4, ALF5, ALL1, ALN, ALPHA-SNAP2, AMI1, AMP1, AMS, AN, ANK1, ANT, ANX1, AOP3,
AOX1C, APC2, APD1, APK2A, APL1, APT1, AR401, ARAD1, ARCK1, ARFA1D, ARGAH2, ARI16, ARK3, ARLA1A, ARP5, ASD2, ASG1, ASG5, ASHR2, ASL15, ASN2, AT-HF, AT1G01100, AT1G01150, AT1G01170,
AT1G01180, AT1G01240, AT1G01500, AT1G01840, AT1G02030, AT1G02360, AT1G02370, AT1G02380, AT1G02470, AT1G02650, AT1G02740, AT1G02750, AT1G02770, AT1G02810, AT1G02816, AT1G03010, AT1G03030, AT1G03100, AT1G03103, AT1G03106, AT1G03440, AT1G03670, AT1G03710, AT1G03810, AT1G03920,
AT1G04330, AT1G04500, AT1G04570, AT1G04660, AT1G04670, AT1G04684, AT1G04780, AT1G04880, AT1G04910, AT1G05575, AT1G05577, AT1G05650, AT1G05720, AT1G05740, AT1G05860, AT1G06640, AT1G06840, AT1G06980, AT1G07135, AT1G07210, AT1G07270, AT1G07485, AT1G07990, AT1G08220, AT1G08315,
AT1G08440, AT1G08985, AT1G09220, AT1G09230, AT1G09440, AT1G09480, AT1G09500, AT1G09580, AT1G09812, AT1G09880, AT1G09890, AT1G09900, AT1G09980, AT1G10000, AT1G10310, AT1G10320, AT1G10588, AT1G10657, AT1G10750, AT1G10820, AT1G10850, AT1G11160, AT1G11210, AT1G11370, AT1G11620,
AT1G11700, AT1G11710, AT1G11770, AT1G11920, AT1G12030, AT1G12064, AT1G12070, AT1G12300, AT1G12451, AT1G12460, AT1G12660, AT1G12845, AT1G12870, AT1G12890, AT1G13230, AT1G13240, AT1G13410, AT1G13608, AT1G13810, AT1G13930, AT1G14240, AT1G14270, AT1G14390, AT1G14450, AT1G14460,
AT1G14470, AT1G14490, AT1G14500, AT1G14549, AT1G14570, AT1G14600, AT1G14910, AT1G14970, AT1G15165, AT1G15170, AT1G15405, AT1G15420, AT1G15430, AT1G15490, AT1G15590, AT1G15840, AT1G15940, AT1G16080, AT1G16170, AT1G16180, AT1G16310, AT1G16450, AT1G16740, AT1G16760, AT1G17010,
AT1G17030, AT1G17147, AT1G17630, AT1G17744, AT1G17970, AT1G18130, AT1G18770, AT1G18773, AT1G18910, AT1G19010, AT1G19086, AT1G19110, AT1G19240, AT1G19380, AT1G19400, AT1G19460, AT1G19470, AT1G19530, AT1G19660, AT1G19740, AT1G19880, AT1G20310, AT1G20470, AT1G20500, AT1G20540,
AT1G20760, AT1G20890, AT1G21070, AT1G21080, AT1G21160, AT1G21590, AT1G21730, AT1G21780, AT1G21800, AT1G21835, AT1G21920, AT1G21960, AT1G22010, AT1G22040, AT1G22065, AT1G22120, AT1G22230, AT1G22460, AT1G22520, AT1G22700, AT1G22810, AT1G22830, AT1G22882, AT1G23052, AT1G23580,
AT1G23680, AT1G24030, AT1G24440, AT1G24575, AT1G25570, AT1G25988, AT1G26240, AT1G26590, AT1G26920, AT1G26970, AT1G27030, AT1G27180, AT1G27190, AT1G27930, AT1G28100, AT1G28140, AT1G28240, AT1G28510, AT1G28590, AT1G28600, AT1G28710, AT1G28740, AT1G28750, AT1G28930, AT1G29000,
AT1G29020, AT1G29030, AT1G29040, AT1G29060, AT1G29070, AT1G29120, AT1G29140, AT1G29270, AT1G29450, AT1G29700, AT1G29710, AT1G29720, AT1G29980, AT1G30090, AT1G30200, AT1G30282, AT1G30320, AT1G30350, AT1G30475, AT1G30630, AT1G30680, AT1G30700, AT1G30755, AT1G30820, AT1G30930,
AT1G31250, AT1G31310, AT1G31319, AT1G31370, AT1G31790, AT1G31875, AT1G31950, AT1G32280, AT1G32375, AT1G32530, AT1G32583, AT1G33050, AT1G33420, AT1G33590, AT1G33680, AT1G33870, AT1G33910, AT1G33950, AT1G34110, AT1G34350, AT1G34470, AT1G34570, AT1G35210, AT1G35560, AT1G36675,
AT1G36970, AT1G36990, AT1G37020, AT1G42440, AT1G43580, AT1G44050, AT1G44125, AT1G44770, AT1G44780, AT1G44970, AT1G45243, AT1G47370, AT1G47497, AT1G47670, AT1G47680, AT1G47780, AT1G47885, AT1G47900, AT1G48010, AT1G48040, AT1G48100, AT1G48180, AT1G48280, AT1G48510, AT1G48530,
AT1G48540, AT1G48590, AT1G49010, AT1G49245, AT1G49260, AT1G49390, AT1G49405, AT1G49570, AT1G49590, AT1G49730, AT1G49840, AT1G49938, AT1G49940, AT1G50020, AT1G50040, AT1G50060, AT1G50140, AT1G50180, AT1G50280, AT1G50880, AT1G50930, AT1G51120, AT1G51230, AT1G51330, AT1G51355,
AT1G51380, AT1G51402, AT1G51570, AT1G51580, AT1G51620, AT1G51670, AT1G51850, AT1G51890, AT1G52140, AT1G52220, AT1G52360, AT1G52420, AT1G52560, AT1G52615, AT1G52618, AT1G52990, AT1G53200, AT1G53210, AT1G53340, AT1G53345, AT1G53380, AT1G53560, AT1G53860, AT1G54217, AT1G54355,
AT1G54385, AT1G54400, AT1G54410, AT1G54420, AT1G54520, AT1G54720, AT1G54730, AT1G55200, AT1G55205, AT1G55260, AT1G55265, AT1G55615, AT1G55675, AT1G55680, AT1G55800, AT1G56145, AT1G56230, AT1G56290, AT1G56310, AT1G56320, AT1G56400, AT1G56418, AT1G56700, AT1G57590, AT1G57610,
AT1G57613, AT1G57630, AT1G57720, AT1G57835, AT1G58007, AT1G58400, AT1G58420, AT1G58460, AT1G58602, AT1G59690, AT1G60000, AT1G60380, AT1G60580, AT1G60630, AT1G60680, AT1G60760, AT1G60770, AT1G60900, AT1G60913, AT1G61105, AT1G61150, AT1G61240, AT1G61660, AT1G61770, AT1G61795,
AT1G61930, AT1G62000, AT1G62045, AT1G62420, AT1G62510, AT1G62520, AT1G62680, AT1G62886, AT1G62975, AT1G63240, AT1G63300, AT1G63340, AT1G63580, AT1G63740, AT1G64150, AT1G64190, AT1G64255, AT1G64320, AT1G64610, AT1G64628, AT1G64920, AT1G65120, AT1G65490, AT1G65541, AT1G65830,
AT1G65900, AT1G66300, AT1G66330, AT1G66475, AT1G66620, AT1G66690, AT1G66830, AT1G66850, AT1G66870, AT1G66880, AT1G66940, AT1G67170, AT1G67310, AT1G67340, AT1G67520, AT1G67570, AT1G67820, AT1G68030, AT1G68040, AT1G68070, AT1G68185, AT1G68238, AT1G68240, AT1G68330, AT1G68470,
AT1G68568, AT1G68710, AT1G69290, AT1G69360, AT1G69480, AT1G69526, AT1G69790, AT1G69800, AT1G69840, AT1G69990, AT1G70000, AT1G70080, AT1G70250, AT1G70750, AT1G70820, AT1G70860, AT1G70870, AT1G70900, AT1G70949, AT1G70950, AT1G71000, AT1G71015, AT1G71070, AT1G71080, AT1G71090,
AT1G71110, AT1G71170, AT1G71490, AT1G71500, AT1G71690, AT1G71730, AT1G71866, AT1G71870, AT1G72070, AT1G72125, AT1G72141, AT1G72240, AT1G72340, AT1G72420, AT1G72730, AT1G72950, AT1G73066, AT1G73110, AT1G73200, AT1G73602, AT1G73620, AT1G73930, AT1G74330, AT1G74530, AT1G74610,
AT1G74840, AT1G74929, AT1G74940, AT1G75400, AT1G75460, AT1G75550, AT1G75880, AT1G75891, AT1G76210, AT1G76460, AT1G76510, AT1G76590, AT1G76670, AT1G76770, AT1G76800, AT1G76878, AT1G76940, AT1G77020, AT1G77040, AT1G77145, AT1G77200, AT1G77330, AT1G77400, AT1G77420, AT1G77500,
AT1G77520, AT1G77580, AT1G77600, AT1G77660, AT1G77750, AT1G77780, AT1G77790, AT1G77800, AT1G77810, AT1G77885, AT1G77890, AT1G77932, AT1G78040, AT1G78070, AT1G78172, AT1G78180, AT1G78190, AT1G78200, AT1G78280, AT1G78310, AT1G78730, AT1G78830, AT1G78895, AT1G78922, AT1G79190,
AT1G79420, AT1G79520, AT1G79529, AT1G79540, AT1G79600, AT1G79770, AT1G80320, AT1G80360, AT1G80440, AT1G80570, AT1G80630, AT1G80640, AT1G80750, AT1G80850, AT1G80870, AT2G01023, AT2G01160, AT2G01210, AT2G01220, AT2G01370, AT2G01422, AT2G01920, AT2G02026, AT2G02060, AT2G02103,
AT2G02515, AT2G02570, AT2G02835, AT2G02840, AT2G02880, AT2G03280, AT2G03300, AT2G03370, AT2G03380, AT2G03410, AT2G03630, AT2G03770, AT2G03810, AT2G03913, AT2G04034, AT2G04046, AT2G04070, AT2G04090, AT2G04235, AT2G04395, AT2G04420, AT2G04675, AT2G04925, AT2G04940, AT2G05260,
AT2G05270, AT2G05500, AT2G05510, AT2G06420, AT2G06845, AT2G07213, AT2G07521, AT2G07687, AT2G08986, AT2G09795, AT2G10440, AT2G10970, AT2G11015, AT2G11462, AT2G13450, AT2G13500, AT2G13665, AT2G14247, AT2G14520, AT2G14810, AT2G15560, AT2G15610, AT2G15910, AT2G16250, AT2G16520,
AT2G16594, AT2G16860, AT2G17055, AT2G17240, AT2G17350, AT2G17360, AT2G17525, AT2G17600, AT2G17630, AT2G17670, AT2G17710, AT2G17920, AT2G18010, AT2G18090, AT2G18110, AT2G18180, AT2G18220, AT2G18420, AT2G18465, AT2G18560, AT2G18570, AT2G18670, AT2G18720, AT2G18721, AT2G18860,
AT2G18876, AT2G18969, AT2G19090, AT2G19146, AT2G19240, AT2G19300, AT2G19385, AT2G19630, AT2G19802, AT2G19850, AT2G19930, AT2G19940, AT2G20150, AT2G20210, AT2G20230, AT2G20723, AT2G21010, AT2G21120, AT2G21130, AT2G21160, AT2G21237, AT2G21385, AT2G21430, AT2G21520, AT2G21630,
AT2G21780, AT2G22050, AT2G22060, AT2G22280, AT2G22426, AT2G22620, AT2G22802, AT2G22820, AT2G23348, AT2G23400, AT2G23650, AT2G23690, AT2G23700, AT2G23945, AT2G24230, AT2G24300, AT2G24350, AT2G24400, AT2G24440, AT2G24617, AT2G24650, AT2G24690, AT2G24700, AT2G24800, AT2G24810,
AT2G24860, AT2G24880, AT2G25220, AT2G25260, AT2G25480, AT2G25530, AT2G25690, AT2G25737, AT2G26230, AT2G26267, AT2G26270, AT2G26680, AT2G26780, AT2G26860, AT2G27228, AT2G27630, AT2G27800, AT2G28120, AT2G28140, AT2G28570, AT2G28690, AT2G28720, AT2G28725, AT2G28790, AT2G29370,
AT2G29670, AT2G30230, AT2G30380, AT2G30560, AT2G30600, AT2G30695, AT2G30740, AT2G30830, AT2G31090, AT2G31390, AT2G31550, AT2G31560, AT2G31690, AT2G31862, AT2G31920, AT2G31930, AT2G32190, AT2G32295, AT2G32415, AT2G32520, AT2G32630, AT2G32910, AT2G32970, AT2G33200, AT2G33260,
AT2G33280, AT2G33550, AT2G33630, AT2G33720, AT2G33730, AT2G33735, AT2G33850, AT2G33900, AT2G34230, AT2G34310, AT2G34450, AT2G34480, AT2G34610, AT2G34970, AT2G34985, AT2G35070, AT2G35155, AT2G35170, AT2G35470, AT2G35480, AT2G35580, AT2G35585, AT2G35605, AT2G35640, AT2G35760,
AT2G35820, AT2G35859, AT2G36170, AT2G36290, AT2G36295, AT2G36360, AT2G36520, AT2G36550, AT2G36560, AT2G36600, AT2G36916, AT2G36970, AT2G37050, AT2G37100, AT2G37120, AT2G37140, AT2G37362, AT2G37540, AT2G37600, AT2G37660, AT2G37670, AT2G37730, AT2G38090, AT2G38300, AT2G38500,
AT2G38544, AT2G38550, AT2G38570, AT2G38740, AT2G38830, AT2G38920, AT2G39130, AT2G39240, AT2G39415, AT2G39440, AT2G39805, AT2G39851, AT2G39920, AT2G39950, AT2G40010, AT2G40205, AT2G40240, AT2G40260, AT2G40430, AT2G40620, AT2G40630, AT2G40780, AT2G41090, AT2G41312, AT2G41475,
AT2G41590, AT2G41730, AT2G41800, AT2G41890, AT2G41920, AT2G41980, AT2G41990, AT2G42020, AT2G42365, AT2G42425, AT2G42490, AT2G42640, AT2G42720, AT2G42750, AT2G42930, AT2G42955, AT2G43240, AT2G43620, AT2G43630, AT2G43640, AT2G43730, AT2G43760, AT2G43930, AT2G43990, AT2G44060,
AT2G44600, AT2G44798, AT2G44830, AT2G45023, AT2G45030, AT2G45120, AT2G45180, AT2G45500, AT2G45670, AT2G45850, AT2G45920, AT2G45930, AT2G45990, AT2G46220, AT2G46308, AT2G46495, AT2G46550, AT2G46580, AT2G46662, AT2G46850, AT2G46995, AT2G47250, AT2G47560, AT2G47890, AT2G47960,
AT2G48020, AT3G01260, AT3G01270, AT3G01325, AT3G01329, AT3G01560, AT3G01580, AT3G01720, AT3G01730, AT3G01870, AT3G01930, AT3G02100, AT3G02125, AT3G02242, AT3G02250, AT3G02468, AT3G02670, AT3G02740, AT3G02820, AT3G02910, AT3G03060, AT3G03460, AT3G03680, AT3G03845, AT3G03990,
AT3G04130, AT3G04250, AT3G04320, AT3G04700, AT3G04721, AT3G04860, AT3G05050, AT3G05165, AT3G05260, AT3G05450, AT3G05460, AT3G05610, AT3G05640, AT3G05830, AT3G05990, AT3G06125, AT3G06240, AT3G06460, AT3G06590, AT3G06665, AT3G06760, AT3G06870, AT3G07000, AT3G07055, AT3G07090,
AT3G07150, AT3G07340, AT3G07450, AT3G07500, AT3G07570, AT3G07640, AT3G07660, AT3G07670, AT3G07700, AT3G07750, AT3G07920, AT3G07940, AT3G08030, AT3G08636, AT3G08640, AT3G08650, AT3G08680, AT3G09010, AT3G09100, AT3G09540, AT3G09550, AT3G09760, AT3G10060, AT3G10260, AT3G10320,
AT3G10350, AT3G10470, AT3G10530, AT3G10680, AT3G10910, AT3G10912, AT3G11180, AT3G11210, AT3G11280, AT3G11285, AT3G11325, AT3G11415, AT3G11450, AT3G11470, AT3G11760, AT3G12410, AT3G12585, AT3G12965, AT3G13000, AT3G13180, AT3G13229, AT3G13230, AT3G13310, AT3G13403, AT3G13404,
AT3G13480, AT3G13686, AT3G13760, AT3G13800, AT3G14060, AT3G14067, AT3G14140, AT3G14240, AT3G14380, AT3G14470, AT3G14670, AT3G14860, AT3G15300, AT3G15350, AT3G15358, AT3G15359, AT3G15410, AT3G15460, AT3G15570, AT3G15690, AT3G15720, AT3G15800, AT3G15940, AT3G16060, AT3G16350,
AT3G16851, AT3G17130, AT3G17140, AT3G17150, AT3G17430, AT3G17460, AT3G17490, AT3G17720, AT3G17850, AT3G17940, AT3G17950, AT3G17998, AT3G18215, AT3G18280, AT3G18410, AT3G18815, AT3G19100, AT3G19230, AT3G19235, AT3G19240, AT3G19870, AT3G19900, AT3G20180, AT3G20260, AT3G20270,
AT3G20350, AT3G20390, AT3G20395, AT3G20966, AT3G21465, AT3G21470, AT3G21570, AT3G21620, AT3G21670, AT3G21690, AT3G21810, AT3G22022, AT3G22070, AT3G22142, AT3G22220, AT3G22240, AT3G22510, AT3G22550, AT3G22910, AT3G22968, AT3G22970, AT3G23090, AT3G23320, AT3G23460, AT3G23620,
AT3G23633, AT3G23940, AT3G24020, AT3G24120, AT3G24420, AT3G24600, AT3G24640, AT3G24860, AT3G25011, AT3G25013, AT3G25590, AT3G25700, AT3G25960, AT3G26040, AT3G26070, AT3G26235, AT3G26440, AT3G26742, AT3G26750, AT3G26820, AT3G27030, AT3G27150, AT3G27210, AT3G27320, AT3G27415,
AT3G27480, AT3G27809, AT3G27845, AT3G27880, AT3G27884, AT3G27968, AT3G27970, AT3G28216, AT3G28220, AT3G28899, AT3G29034, AT3G29060, AT3G29070, AT3G29080, AT3G29305, AT3G29310, AT3G29430, AT3G30200, AT3G30300, AT3G41761, AT3G41762, AT3G42800, AT3G42830, AT3G42850, AT3G43580,
AT3G44326, AT3G44430, AT3G44510, AT3G44630, AT3G44940, AT3G45580, AT3G45660, AT3G45750, AT3G45900, AT3G45935, AT3G45940, AT3G45965, AT3G46110, AT3G46340, AT3G46540, AT3G46600, AT3G46668, AT3G46690, AT3G46810, AT3G46880, AT3G46890, AT3G46990, AT3G47010, AT3G47020, AT3G47080,
AT3G47510, AT3G47800, AT3G47850, AT3G48200, AT3G48440, AT3G48600, AT3G48790, AT3G48960, AT3G49340, AT3G49510, AT3G49645, AT3G49650, AT3G49810, AT3G49890, AT3G50580, AT3G50665, AT3G50695, AT3G50800, AT3G50880, AT3G51140, AT3G51220, AT3G51280, AT3G51290, AT3G51330, AT3G51470,
AT3G51530, AT3G51540, AT3G51700, AT3G51720, AT3G51750, AT3G52060, AT3G52070, AT3G52285, AT3G52302, AT3G52500, AT3G52561, AT3G52620, AT3G52905, AT3G53010, AT3G53070, AT3G53235, AT3G53740, AT3G53830, AT3G53950, AT3G53980, AT3G54100, AT3G54210, AT3G54440, AT3G54450, AT3G54730,
AT3G54910, AT3G55240, AT3G55252, AT3G55290, AT3G55420, AT3G55573, AT3G55580, AT3G55665, AT3G55700, AT3G55920, AT3G56260, AT3G56270, AT3G57340, AT3G57370, AT3G57490, AT3G57500, AT3G57540, AT3G57640, AT3G57950, AT3G57980, AT3G58110, AT3G58150, AT3G58330, AT3G58430, AT3G58800,
AT3G59110, AT3G59150, AT3G59170, AT3G59210, AT3G59765, AT3G59940, AT3G60200, AT3G60286, AT3G60290, AT3G60318, AT3G60690, AT3G60910, AT3G61170, AT3G61180, AT3G61310, AT3G61320, AT3G61560, AT3G61700, AT3G61810, AT3G61920, AT3G61962, AT3G62010, AT3G62050, AT3G62336, AT3G62650,
AT3G62860, AT3G63003, AT3G63006, AT3G63020, AT3G63210, AT3G63445, AT4G00165, AT4G00585, AT4G00890, AT4G00893, AT4G00895, AT4G01150, AT4G01170, AT4G01180, AT4G01355, AT4G01580, AT4G01671, AT4G01960, AT4G02140, AT4G02160, AT4G02170, AT4G02340, AT4G02370, AT4G02400, AT4G02410,
AT4G02480, AT4G03120, AT4G03370, AT4G03540, AT4G03566, AT4G04090, AT4G04200, AT4G04223, AT4G04340, AT4G04630, AT4G04972, AT4G05340, AT4G05470, AT4G05490, AT4G05630, AT4G08176, AT4G08250, AT4G08260, AT4G08345, AT4G08780, AT4G08940, AT4G08960, AT4G08990, AT4G09110, AT4G09190,
AT4G09520, AT4G09750, AT4G09950, AT4G10260, AT4G10265, AT4G10300, AT4G10390, AT4G10490, AT4G10510, AT4G10790, AT4G10910, AT4G11040, AT4G11270, AT4G11300, AT4G11310, AT4G11350, AT4G11355, AT4G11400, AT4G11690, AT4G11990, AT4G12050, AT4G12170, AT4G12405, AT4G12432, AT4G12540,
AT4G12617, AT4G12820, AT4G12830, AT4G13060, AT4G13160, AT4G13170, AT4G13220, AT4G13540, AT4G13590, AT4G13800, AT4G13885, AT4G13970, AT4G14165, AT4G14260, AT4G14270, AT4G14272, AT4G14276, AT4G14310, AT4G14315, AT4G14360, AT4G14420, AT4G14530, AT4G14620, AT4G14622, AT4G14730,
AT4G14746, AT4G14780, AT4G15160, AT4G15390, AT4G15430, AT4G15545, AT4G15563, AT4G15620, AT4G15810, AT4G15820, AT4G16150, AT4G16235, AT4G16260, AT4G16270, AT4G16380, AT4G16444, AT4G16550, AT4G16660, AT4G16770, AT4G16835, AT4G16970, AT4G16980, AT4G17215, AT4G17280, AT4G17670,
AT4G17790, AT4G17800, AT4G17830, AT4G17850, AT4G17860, AT4G17940, AT4G18220, AT4G18230, AT4G18422, AT4G18440, AT4G18680, AT4G18690, AT4G19570, AT4G19580, AT4G19645, AT4G19670, AT4G20006, AT4G20080, AT4G20095, AT4G20190, AT4G20250, AT4G20420, AT4G20680, AT4G20840, AT4G20860,
AT4G21010, AT4G21020, AT4G21170, AT4G21250, AT4G21460, AT4G21720, AT4G21910, AT4G21930, AT4G21970, AT4G22050, AT4G22214, AT4G22233, AT4G22470, AT4G22740, AT4G22750, AT4G22790, AT4G22860, AT4G23030, AT4G23120, AT4G23205, AT4G23390, AT4G23432, AT4G23530, AT4G23915, AT4G24110,
AT4G24204, AT4G24290, AT4G24750, AT4G25260, AT4G25386, AT4G25390, AT4G25580, AT4G25600, AT4G25620, AT4G25770, AT4G25780, AT4G26225, AT4G26340, AT4G26400, AT4G26410, AT4G26470, AT4G26483, AT4G26660, AT4G26940, AT4G26950, AT4G27130, AT4G27250, AT4G27390, AT4G27400, AT4G27480,
AT4G27580, AT4G27870, AT4G27980, AT4G28085, AT4G28100, AT4G28260, AT4G28380, AT4G28790, AT4G28800, AT4G28811, AT4G28815, AT4G28840, AT4G28890, AT4G29000, AT4G29090, AT4G29100, AT4G29103, AT4G29240, AT4G29310, AT4G29410, AT4G29415, AT4G29480, AT4G29490, AT4G29780, AT4G29970,
AT4G30130, AT4G30250, AT4G30662, AT4G30830, AT4G30880, AT4G31040, AT4G31330, AT4G31420, AT4G31430, AT4G31690, AT4G31830, AT4G32110, AT4G32120, AT4G32175, AT4G32360, AT4G32390, AT4G32480, AT4G32610, AT4G32915, AT4G32920, AT4G33040, AT4G33060, AT4G33145, AT4G33160, AT4G33180,
AT4G33440, AT4G33490, AT4G33800, AT4G33830, AT4G33980, AT4G34180, AT4G34300, AT4G34419, AT4G34480, AT4G34500, AT4G34630, AT4G35070, AT4G35200, AT4G35210, AT4G35263, AT4G35500, AT4G35530, AT4G35540, AT4G35660, AT4G35670, AT4G35680, AT4G35980, AT4G36000, AT4G36140, AT4G36170,
AT4G36230, AT4G36370, AT4G36520, AT4G36610, AT4G36635, AT4G36700, AT4G36850, AT4G36970, AT4G36988, AT4G37090, AT4G37100, AT4G37180, AT4G37190, AT4G37240, AT4G37250, AT4G37445, AT4G37480, AT4G37510, AT4G37550, AT4G37920, AT4G38140, AT4G38552, AT4G38560, AT4G38660, AT4G38710,
AT4G38760, AT4G38810, AT4G39360, AT4G39745, AT4G39760, AT4G39780, AT4G39900, AT4G39985, AT4G40080, AT5G01050, AT5G01150, AT5G01160, AT5G01210, AT5G01250, AT5G01260, AT5G01470, AT5G01650, AT5G01660, AT5G01880, AT5G01950, AT5G01960, AT5G02170, AT5G02180, AT5G02570, AT5G02615,
AT5G02670, AT5G02680, AT5G02700, AT5G02710, AT5G02940, AT5G02950, AT5G03020, AT5G03030, AT5G03060, AT5G03204, AT5G03220, AT5G03230, AT5G03560, AT5G03700, AT5G03930, AT5G04045, AT5G04320, AT5G04520, AT5G04750, AT5G04920, AT5G04980, AT5G05050, AT5G05120, AT5G05130, AT5G05180,
AT5G05600, AT5G05640, AT5G05657, AT5G05790, AT5G05795, AT5G06130, AT5G06210, AT5G06550, AT5G06660, AT5G06800, AT5G06830, AT5G06865, AT5G07040, AT5G07160, AT5G07360, AT5G07580, AT5G07670, AT5G07790, AT5G07820, AT5G08520, AT5G08670, AT5G08680, AT5G08760, AT5G09500, AT5G09630,
AT5G09670, AT5G09672, AT5G10290, AT5G10310, AT5G10570, AT5G10580, AT5G10990, AT5G11070, AT5G11230, AT5G11350, AT5G11360, AT5G11370, AT5G11416, AT5G11420, AT5G11475, AT5G11650, AT5G11720, AT5G11820, AT5G11910, AT5G11930, AT5G12910, AT5G12920, AT5G12930, AT5G12950, AT5G13140,
AT5G13360, AT5G13620, AT5G14360, AT5G14650, AT5G14790, AT5G14890, AT5G14970, AT5G15040, AT5G15581, AT5G15790, AT5G15805, AT5G15810, AT5G15940, AT5G16010, AT5G16030, AT5G16140, AT5G16210, AT5G16235, AT5G16240, AT5G16285, AT5G16286, AT5G16980, AT5G17140, AT5G17262, AT5G17370,
AT5G17610, AT5G17760, AT5G17795, AT5G18005, AT5G18220, AT5G18420, AT5G18590, AT5G18650, AT5G18710, AT5G18760, AT5G18770, AT5G18840, AT5G18910, AT5G18920, AT5G18990, AT5G19070, AT5G19130, AT5G19250, AT5G19340, AT5G19350, AT5G19700, AT5G19729, AT5G19730, AT5G19810, AT5G19870,
AT5G19875, AT5G20120, AT5G20180, AT5G20440, AT5G20640, AT5G20670, AT5G20820, AT5G20940, AT5G21060, AT5G21080, AT5G21090, AT5G21100, AT5G21950, AT5G22050, AT5G22315, AT5G22550, AT5G22560, AT5G22720, AT5G23155, AT5G23490, AT5G23610, AT5G23870, AT5G23920, AT5G24040, AT5G24640,
AT5G24870, AT5G25050, AT5G25070, AT5G25170, AT5G25230, AT5G25360, AT5G25530, AT5G25990, AT5G26050, AT5G26114, AT5G26150, AT5G26790, AT5G27220, AT5G27300, AT5G27650, AT5G27950, AT5G28150, AT5G28400, AT5G28410, AT5G28824, AT5G28830, AT5G33300, AT5G34871, AT5G35560, AT5G35735,
AT5G35740, AT5G35960, AT5G36160, AT5G36230, AT5G36900, AT5G36960, AT5G37010, AT5G37160, AT5G37360, AT5G37740, AT5G37960, AT5G38030, AT5G38240, AT5G38270, AT5G38340, AT5G38360, AT5G38378, AT5G38565, AT5G38570, AT5G38700, AT5G39240, AT5G39380, AT5G39471, AT5G39895, AT5G40090,
AT5G40100, AT5G40140, AT5G40340, AT5G40540, AT5G40690, AT5G40847, AT5G40945, AT5G41050, AT5G41120, AT5G41130, AT5G41180, AT5G41430, AT5G41460, AT5G41500, AT5G41530, AT5G41550, AT5G41614, AT5G41730, AT5G41740, AT5G41761, AT5G41920, AT5G42010, AT5G42092, AT5G42290, AT5G42405,
AT5G42530, AT5G42635, AT5G42655, AT5G42720, AT5G43066, AT5G43120, AT5G43175, AT5G43180, AT5G43390, AT5G43440, AT5G43910, AT5G44010, AT5G44360, AT5G44575, AT5G44600, AT5G44660, AT5G44680, AT5G44820, AT5G44920, AT5G44950, AT5G44970, AT5G44973, AT5G45170, AT5G45190, AT5G45240,
AT5G45540, AT5G45700, AT5G45720, AT5G45780, AT5G46000, AT5G46060, AT5G46140, AT5G46300, AT5G46610, AT5G46780, AT5G46810, AT5G46871, AT5G46920, AT5G47250, AT5G47260, AT5G47290, AT5G47300, AT5G47620, AT5G47660, AT5G47970, AT5G48310, AT5G48430, AT5G48500, AT5G48540, AT5G48595,
AT5G48657, AT5G48660, AT5G48790, AT5G48900, AT5G48960, AT5G49100, AT5G49110, AT5G49120, AT5G49180, AT5G49215, AT5G49220, AT5G49350, AT5G49470, AT5G49525, AT5G49540, AT5G49580, AT5G49600, AT5G49640, AT5G49710, AT5G49920, AT5G51030, AT5G51055, AT5G51110, AT5G51140, AT5G51500,
AT5G51510, AT5G51570, AT5G51620, AT5G51730, AT5G51780, AT5G51812, AT5G51950, AT5G51960, AT5G51980, AT5G52130, AT5G52180, AT5G52190, AT5G52270, AT5G52390, AT5G52670, AT5G52700, AT5G52750, AT5G52780, AT5G52815, AT5G52820, AT5G52850, AT5G52880, AT5G53070, AT5G53080, AT5G53486,
AT5G53700, AT5G53750, AT5G53770, AT5G53850, AT5G54020, AT5G54200, AT5G54300, AT5G54400, AT5G54780, AT5G54930, AT5G54980, AT5G55180, AT5G55350, AT5G55370, AT5G55410, AT5G55570, AT5G55580, AT5G55670, AT5G55770, AT5G56325, AT5G56350, AT5G56369, AT5G56790, AT5G56800, AT5G56840,
AT5G57123, AT5G57210, AT5G57330, AT5G57391, AT5G57460, AT5G57625, AT5G57640, AT5G57730, AT5G57785, AT5G57820, AT5G57860, AT5G57890, AT5G58090, AT5G58100, AT5G58110, AT5G58300, AT5G58750, AT5G58784, AT5G58930, AT5G59080, AT5G59190, AT5G59330, AT5G59732, AT5G59960, AT5G60350,
AT5G60370, AT5G60400, AT5G61260, AT5G61280, AT5G61310, AT5G61412, AT5G61520, AT5G61530, AT5G61590, AT5G61670, AT5G62360, AT5G62440, AT5G62460, AT5G62510, AT5G62830, AT5G62860, AT5G63060, AT5G63063, AT5G63065, AT5G63230, AT5G63250, AT5G63260, AT5G64130, AT5G64150, AT5G64250,
AT5G64341, AT5G64342, AT5G64343, AT5G64550, AT5G64552, AT5G64730, AT5G64850, AT5G65030, AT5G65040, AT5G65440, AT5G65445, AT5G65470, AT5G65490, AT5G65590, AT5G65990, AT5G66310, AT5G66330, AT5G66340, AT5G66390, AT5G66580, AT5G66600, AT5G66820, AT5G66840, AT5G66860, AT5G66910,
AT5G66985, AT5G67170, AT5G67290, AT5G67340, AT5G67488, AtCaN2, ATCS, ATCSLA09, ATCSLA15, ATCSLC08, ATDOF4.2, ATECP31, ATG12A, ATG13, ATG18B, ATG18H, ATG6, ATG8B, ATGP4, ATH1, ATH9, ATI1, ATIM, AtIPCS1, ATKRS-1,
ATL15, ATL4, ATL4H, ATL63, ATMAP65-6, ATMYC1, ATOZI1, ATPMEPCRD, ATPXG2, ATRPAC42, ATS, ATSAC1B, ATSDI1, ATSK12, AtVEX1, ATX1, AUG2, AVA-P4, B160, BAG3, BAG7, BAK1, BAM1, BAM2, BAM5,
BAP1, BAS1, BB, BBM, BBX15, BBX27, BCDH BETA1, BEN1, BETAG4, BGAL14, BGL2, BGLU11, BGLU17, BGLU22, BGLU42, BGLU44, BGLU45, BGLU47, BGLU8, BHLH100, BIM3, BIP2, BLH7, BLH8, BOP2,
BOU, BPC1, BPC2, BR6OX2, BRG3, BRI1, BRL1, BRU6, BRXL1, BSK1, BSL3, BSMT1, BT4, BTI3, bZIP23, bZIP4, bZIP58, bZIP6, BZO1, C/VIF2, C2, CALS1, CAM1, CAM8, CAMS1,
Cand1, CARB, CaS, CAT5, CAX3, CBF1, CBF4, CBR, CBSX6, CCD8, CcdA, CCR1, CDC6, CDG1, CDPK6, CDS4, CEP3, CESA9, CEV1, CF9, CH1, CHI, CHIA, CHR17, CHR4,
CHX12, CHX18, CID12, CID9, CINV2, CIPK13, CIPK15, CIPK18, CIPK21, CIPK22, CIPK26, CIPK3, CKA3, ckl7, CKX1, CKX6, CLASP, CLC-A, CLE16, CLPP4, CLV1, CNGC13, COAD, COBL2, COI1,
COV1, COW1, cpHsc70-1, CPK29, cPT4, CR4, CRA1, CRF2, CRK12, CRK2, CRK3, CRK36, CRK4, CRR21, CRR4, CRR42, CRR7, CRS1, CRSH, CRU3, CRY2, CSD3, CSLA07, CSLB03, CSLC04,
CSLC12, CSLD6, CSP3, CTL2, CTR1, CuAO1, CUC1, CUC2, CUC3, CUTA, cwINV6, CWLP, CXE17, CXE20, CYCT1;4, CYP702A1, CYP702A6, CYP704A1, CYP704A2, CYP704B1, CYP707A4, CYP709B2, CYP71A25, CYP71A26, CYP71B16,
CYP71B2, CYP71B26, CYP71B36, CYP71B38, CYP71B4, CYP71B7, CYP71B9, CYP72A9, CYP76G1, CYP77B1, CYP78A7, CYP81D4, CYP81K2, CYP86A1, CYP89A2, CYP91A2, CYP93D1, CYP94B3, CYP94D1, CYP96A12, CYP96A5, CYP98A8, CYS2, CYSC1, CYSD2,
D6PKL2, DAG1, DDL, DES1, DFO, DGK3, DIC3, DIR1, DIS2, DL1, DL1E, DL3, DMT2, DNMT2, DOF2, DOF4.4, DOG1, DOGT1, DPD1, DPL1, DRL1, DRT111, DSEL, DUF4, DUF7,
DWA3, DWF4, E12A11, EBP, EC1.5, ECT8, EDA16, EDA31, EDA39, EDA40, EDL1, EDM2, EDR2, EDS5, eEF-1Bb1, EEL, EFR, EHB1, eIF4E3, EIF4G, eIF6B, EIL2, ELC, ELIP2, EMB1006,
EMB1290, EMB1873, EMB2083, EMB2247, emb2394, EMB2719, emb2731, emb2737, emb2739, emb2742, EMB2754, EMB2757, EMB2785, EMB3129, EML3, ENODL15, ENT1, EPF2, EPR1, EPS1, ER, ERDL6, ERF10, ERF104, ERF2,
ERF3, ERL2, ERO2, Erv1, ESE3, ETC2, ETG1, ETO1, EXLB1, EXO70C1, EXO70D1, EXO70D3, EXO70E2, EXO70F1, EXO70G1, EXO70H2, EXPA17, EXPA8, EXT4, FAB1C, FAC1, FAC19, FAD8, FAF3, FAP1,
FAR8, FAS4, FBA4, FBA6, FDM3, FDM4, FER3, FEY, FH8, FIB4, FIP37, FLA10, FLA15, FLA17, FLA18, FLS3, FLS5, FOP1, FPF1, FRL1, FRO5, FRO8, FRU, FTRA2, ftsh4,
FUS9, G-TMT, G6PD1, GA1, GA2, GA20OX1, GA20OX2, GA20OX3, GA3, GA3OX1, GA3OX2, GAE4, GATA15, GATA20, GATA27, GATL6, GAUT13, GBF1, GC1, GGPS1, GH9B13, GH9B18, GH9C3, GID1A, GID1B,
GIF2, GL3, GlcNAc1pUT2, GLDH, GLR2.4, GLR2.7, GLR3.4, GLU2, GLYI7, GMII, GONST1, GONST2, GONST4, GOS12, GOX1, GOX3, GPAT5, GRF4, GRF8, GRP19, GRP3S, GRX480, GrxC5, GSK1, GSL04,
GSNAP, GSTU16, GSTU23, GSTU24, GSTZ1, GTE6, GTF2H2, GTG2, GUS1, GUS2, GUS3, GUT2, GXMT1, HAF2, HAM1, HAM2, HAOX1, HAT14, HB-12, HB53, HCC2, HCF153, HDG3, HDG7, HDK,
HEMG2, HGL1, HIK, HIT3, HK2, HMGB1, HMGB6, HOL2, Hop1, Hop3, HRS1, HSF A4A, HSF4, HSFA2, HSP60-2, HSP60-3A, HST, HUA1, HVA22G, IAA28, IAA5, IAMT1, IAR4, IBR5, IBS1,
IDD1, IDD2, IDD5, IDH-III, IDH1, IDL5, ILL6, IMK2, ING2, INT2, INT4, INVH, IPK2a, IPMI2, IPT1, IQD16, iqd2, IQD27, IQD3, IREG2, IREG3, IRT1, IRT2, IRX14, ISA1,
ITPK4, JAC1, JKD, KAI2, KAN, KCO2, KCO5, KCR1, KCS17, KCS9, KICP-02, Kin3, KIPK, KLCR1, KLCR3, KT2, KTI1, KUOX1, LAF1, LARP6a, LARP6c, LAS1, LAX2, LBD1, LBD21,
LBD29, LBD4, LBD41, LBO1, LCR44, LCR53, LCR60, LCR7, LEA18, LETM2, LGT5, LHT1, LHW, LIP1, LLG3, LNG2, LOG2, LOG4, LPAT3, LPPgamma, LQY1, LRB1, LrgB, LSD1, LSH2,
LSH3, LSH9, LST8-2, LUP5, LURP1, LYK3, MAF5, MAKR4, MAMI, MAP70-5, MAPKKK15, MBD11, MBD12, MBD13, MC9, MCCA, MCT1, MEB1, MED10A, MEE18, MEE29, MEE3, MEE39, MEE44, MEE5,
MEE69, MEE8, MEKK3, MES11, MES19, MES5, MES7, MGH3, MHX, MIR156c, MIR156g, MIR160c, MIR166a, MIR166d, MIR167d, MIR169a, MIR170, MIR390a, MIR391, MIR395e, MIR395f, MIR398a, MIR400, MIR404, MIR408,
MIR416, MIR419, MIR420, MIR447b, MIR827, MIR864, MIR870, MIRO1, MIZ1, MLO3, MLP423, MORF9, MPI7, MPK14, MPK7, MPS1, MRE11, MRL7, MSI1, MSI3, MSL10, MT1B, MT2A, MT3, mtLPD1,
MTM1, MTO1, MTPB1, MUB1, MUS81, MYB1, MYB101, MYB21, MYB27, MYB31, MYB36, MYB37, MYB48, MYB49, MYB56, MYB59, MYB6, MYB66, MYB78, MYB79, MYB96, MYBC1, MYBR1, MYC2, NAC004,
NAC014, NAC016, NAC032, NAC038, NAC046, NAC047, NAC049, NAC052, NAC075, NAC077, NAC086, NAD-ME1, NADK3, NADP-ME1, NAGS1, NAKR2, NAP, NAP7, NAS2, NAT12, NATA1, NCED3, NCED9, NCRK, NDB3,
NdhL, NDL2, NDPK3, NEK1, NEK2, NEK3, NET3A, NET4A, NET4B, NF-YA3, NF-YA7, NF-YA9, NF-YB11, NF-YB3, NFU4, NGA2, NHL3, NHX1, NIK3, NOA1, NPGR2, NRP1, NRPB5, NRPB9A, NRPB9B,
NRT2.4, NS1, NSN1, NTL8, NTL9, NTMC2T6.1, NTMC2T6.2, NTRA, NUDT12, NUDT18, NUDT2, NUDT3, NUDT4, OASB, OBP1, OBP3, OCT5, OEP6, OFP12, OFP6, OFP8, OMR1, OMT1, OPS, OPT6,
ORA47, ORP1C, ORP4C, OWL1, OZF1, OZF2, P4H5, P58IPK, PAB7, PAE1, PAHX, PAN, PANK1, PAO1, PAP10, PAP18, PAP7, PAP9, PARG2, PATL1, PBE1, PBG1, PBS1, PCR2, PDCB5,
PDE340, PDIL1-2, PEP7, PEPR2, PERK14, PERK4, PES2, PEX3-1, PFD6, PFK6, PG1, PG2, PGL2, PGLCT, PGM, PGR5, PGSIP3, PHB1, PHI-1, Phox2, PHT1;2, PHT1;7, PHT4;3, PHYA, PHYB,
PHYD, PHYLLO, PIF4, PIL2, PIL5, PIN1, PIN1AT, PIN4, PIN8, PIP1;4, PIP1;5, PIP2;5, PKp3, PKS2, PKS4, PLA-I{gamma}1, PLAT1, PLC4, PLDBETA1, PLDDELTA, PLDGAMMA3, PLL1, PLPB, PMAT2, PME1,
PME2, PME3, PME31, PME5, PME7, PMEPCRA, PMEPCRF, PMH2, PMI2, PMT1, PMT6, PNP-A, POK, POLGAMMA1, POLGAMMA2, PP2-A5, PP2-A8, PP2-B1, PP5.2, PP7, PPa1, PPa3, PPI1, PPOX, PPT2,
PQL3, PR-1-LIKE, PR4, PRK4, PRL1, PRMT10, PROT1, ProT3, PRPL35, PRXQ, PSD, PSD3, PSRP2, PTAC18, PTAC9, PTI1-4, PTR1, PUB18, PUM11, PUM2, PUMP1, PUP1, PUR ALPHA-1, PUT2, PUX1,
PVA12, PYL11, PYL2, PYL7, QRT3, QUA1, QWRF4, QWRF6, RAB28, RAB7A, RABA2c, RABA4B, RABE1b, RABH1d, RAE1, RALFL24, RALFL26, RALFL30, RALFL6, RAP2.1, RAP2.10, RbcX2, RBL1, RBL13, RBP47C,
RBP47C', RCAR1, RCE1, RCN1, RD19, RD2, RD20, RD26, RDR2, RDUF1, RDUF2, REV3, RGF7, RHA1B, RHD6, RHS8, RIC7, RIE1, RIN4, RIP2, RIP4, RIP5, RL2, RLK, RLK4,
RLK902, RLP11, RLP21, RLP22, RLP23, RLP25, RLP3, RLP35, RLP37, RLP38, RLP40, RLP55, RLP57, RLP6, RLP7, RLT2, RMA2, RMA3, RNR1, ROC7, ROP1, ROPGAP3, ROPGEF10, ROPGEF11, RPA70D,
RPB5E, RPI2, RPL, RPL12-C, RPL24A, RPL27, RPL3P, RPL5B, RPN10, RPP27, RPS10B, RPS28, RPT2, RPT6A, RR10, RRP41L, RS2Z33, RS40, RSH4, RTE1, RTFL13, RTFL16, RTFL17, RTFL19, RTFL2,
RTFL4, RUXF, RXF12, SAC3C, SAC51, SAG12, SAG13, SAG29, SAL2, SAMDC, SAP10, SAR3, SAUR19, SAUR27, SAUR28, SAUR36, SAUR9, SBT1.3, SCA3, SCAB1, SCE1, SCL14, SCL3, SCL30, SCPL19,
scpl20, scpl36, scpl38, scpl6, SCR, SCRL10, SCRL5, SCRL8, SCRL9, SD1-13, SDHAF2, SDN2, SDP1-LIKE, SDR2, SDT, SEC, SEN1, SEOR1, SERAT3;2, SESA1, SESA5, SETH2, SETH3, SEX4, SGB1,
SHB1, SHI, SHM1, SIG2, SIGA, SINAT2, SIP1;2, SIRANBP, SK13, SK18, SKIP5, sks17, sks4, SLAH2, SLD1, SLP2, SLY1, SMC3, SMO2-1, SNAP30, SNF4, SNRK2-8, SOB3, SOB5, SOFL1,
SOM, SP1L1, SPA3, SPDS3, SPH1, SPHK1, SPL4, SPL8, SPO11-2, SPPL5, SPR1, SQD1, SQS1, SRF1, SRFR1, SRO5, SRP2, SSP4, ST2A, ST4B, STL2P, STOMAGEN, STP9, STRS1, SULTR1;1,
SUVH1, SUVH5, SUVR1, SUVR5, SWEET6, SWEET7, SYCO ARATH, SYP124, TAA1, TADA, TAF12, TAFII59, TAG1, TAS1B, TAS3, TAT7, TBL10, TBL25, TBL3, TBL7, TCP20, TED6, TEM1, TET14, TET3,
TEX1, TGA10, THI2.1, THY-2, TIF3B1, TIF3H1, TIFY8, TIM, TIM44-1, TLP-3, TLP8, TMT1, TO2, TOC120, TOC159, TOM22-I, TON1A, TOPP1, TPPE, TPPF, TPR1, TPR10, TPR12, TPR13, TPR6,
TPR9, TRI, TRM13, TRM20, TRM25, TRM26, TRM28, TRM34, TRM5, TRM82, TRM9, TRX-M4, TRXF1, TRZ1, TSBtype2, TSF, TT10, TT16, TT8, TTL2, TUA4, TUB8, TUF, TY1, TZP,
U2.2, UBC13, UBC16, UBP17, UBP18, UBP24, UBQ8, UCC3, UFO, UGT71C1, UGT72B3, UGT73B5, UGT73C6, UGT74F2, UGT75B1, UGT76B1, UGT76D1, UGT76E1, UGT76E11, UGT76E12, UGT76E2, UGT84A3, UGT85A1, UGT85A3, UGT85A4,
ULP1D, UMAMIT14, UMAMIT3, UMAMIT42, UMAMIT6, UMAMIT8, UMAMIT9, UNE7, UNG, UP6, UPL5, UPM1, URH1, UTR1, UTR2, UXS5, VAG2, VAMP713, VAMP725, VAP27-2, VAT1, VDAC1, VFB1, VFB2, VHA-A,
VIP2, VPS20.1, VSP2, VTC5, VTE5, WAK1, WAKL6, WAVE2, WIP2, WNK10, WNK2, WNK4, WOX13, WOX2, WOX5, WRKY10, WRKY11, WRKY12, WRKY19, WRKY22, WRKY25, WRKY3, WRKY33, WRKY36, WRKY47,
WRKY54, WRKY60, WRKY9, XBAT34, XCT, XEG113, XERICO, XF1, XI-I, XIG, XIH, XIJ, XPL1, XRCC2, XRCC3, XTH11, XTH14, XTH25, XTH28, XTH7, XTH9, YAB2, YAB3, YLS7, YUC8,
ZAC, ZAP1, ZCW7, ZFHD1, ZFN1, ZFP3, ZIFL1, ZIP11, ZIP9, ZML2, ZW18, ZW9
